microRNA set: venous blood vessel development (GO:0060841)
Species: Homo sapiens
Database: miEAA, GO Annotations indirect mature

microRNAs (173):
hsa-miR-4761-5p, hsa-miR-6736-3p, hsa-miR-17-5p, hsa-miR-92a-3p, hsa-miR-128-3p, hsa-miR-302d-5p, hsa-miR-770-5p, hsa-miR-4768-5p, hsa-miR-6877-5p, hsa-miR-93-5p, hsa-miR-221-3p, hsa-miR-7157-5p, hsa-miR-7854-3p, hsa-miR-4659a-3p, hsa-miR-548az-3p, hsa-miR-103a-3p, hsa-miR-4676-3p, hsa-miR-20a-5p, hsa-miR-4751, hsa-miR-4488, hsa-miR-452-5p, hsa-miR-329-5p, hsa-miR-511-3p, hsa-miR-4753-5p, hsa-miR-490-5p,
hsa-miR-125b-1-3p, hsa-miR-103a-2-5p, hsa-miR-27b-3p, hsa-miR-23b-3p, hsa-miR-300, hsa-miR-576-5p, hsa-miR-548ar-3p, hsa-miR-545-5p, hsa-miR-6848-5p, hsa-miR-296-5p, hsa-miR-5692c, hsa-miR-190a-3p, hsa-miR-4451, hsa-miR-4693-5p, hsa-miR-5692b, hsa-miR-4282, hsa-miR-6808-5p, hsa-miR-6893-5p, hsa-miR-6749-3p, hsa-miR-5047, hsa-miR-203a-3p, hsa-let-7b-3p, hsa-miR-181c-5p, hsa-miR-6867-5p, hsa-miR-129-5p,
hsa-miR-19a-3p, hsa-miR-6802-5p, hsa-miR-942-5p, hsa-miR-548e-3p, hsa-miR-6846-5p, hsa-miR-4659b-3p, hsa-miR-567, hsa-miR-153-3p, hsa-miR-940, hsa-miR-4692, hsa-miR-128-1-5p, hsa-miR-1224-5p, hsa-miR-101-3p, hsa-miR-369-3p, hsa-miR-29b-1-5p, hsa-miR-4731-5p, hsa-miR-381-3p, hsa-miR-3927-3p, hsa-miR-4697-5p, hsa-miR-6756-3p, hsa-miR-181b-5p, hsa-miR-1304-3p, hsa-miR-140-3p, hsa-miR-5582-3p, hsa-miR-374a-5p,
hsa-miR-574-5p, hsa-miR-32-5p, hsa-miR-93-3p, hsa-miR-3685, hsa-miR-5571-5p, hsa-miR-4310, hsa-miR-196b-5p, hsa-miR-5087, hsa-miR-548f-3p, hsa-miR-577, hsa-miR-196a-5p, hsa-miR-6833-3p, hsa-miR-106b-5p, hsa-miR-297, hsa-miR-10b-5p, hsa-miR-135b-5p, hsa-miR-4666a-3p, hsa-miR-6800-3p, hsa-miR-6509-5p, hsa-miR-7156-3p, hsa-miR-100-3p, hsa-miR-550b-3p, hsa-miR-4464, hsa-miR-4712-5p, hsa-miR-194-5p,
hsa-miR-4263, hsa-miR-302c-3p, hsa-miR-7160-5p, hsa-miR-6787-3p, hsa-miR-6890-3p, hsa-miR-6134, hsa-miR-637, hsa-miR-6773-5p, hsa-miR-100-5p, hsa-miR-4748, hsa-miR-548a-3p, hsa-miR-4690-5p, hsa-miR-7114-5p, hsa-miR-16-5p, hsa-miR-92b-3p, hsa-miR-215-5p, hsa-miR-5004-5p, hsa-miR-6800-5p, hsa-miR-4514, hsa-miR-27a-3p, hsa-miR-5011-5p, hsa-miR-384, hsa-miR-4772-3p, hsa-miR-4326, hsa-miR-21-5p,
hsa-miR-6516-5p, hsa-miR-19b-3p, hsa-miR-335-5p, hsa-miR-6881-3p, hsa-miR-1237-5p, hsa-let-7f-1-3p, hsa-miR-3127-3p, hsa-miR-4799-5p, hsa-miR-7-5p, hsa-miR-26b-5p, hsa-miR-126-3p, hsa-miR-128-2-5p, hsa-miR-519d-3p, hsa-miR-361-3p, hsa-miR-892c-3p, hsa-miR-135a-5p, hsa-miR-1301-3p, hsa-miR-3615, hsa-miR-98-3p, hsa-miR-200c-3p, hsa-miR-20b-5p, hsa-let-7a-3p, hsa-miR-107, hsa-miR-6831-5p, hsa-miR-141-3p,
hsa-miR-181a-5p, hsa-miR-2054, hsa-miR-4716-5p, hsa-miR-6724-5p, hsa-miR-5787, hsa-miR-192-5p, hsa-miR-134-3p, hsa-miR-6873-3p, hsa-miR-1277-5p, hsa-miR-548c-3p, hsa-miR-181d-5p, hsa-miR-944, hsa-miR-6780a-3p, hsa-miR-1304-5p, hsa-miR-4505, hsa-miR-7110-3p, hsa-miR-130a-3p, hsa-miR-302b-5p, hsa-miR-4684-5p, hsa-miR-374b-5p, hsa-miR-6875-3p, hsa-miR-5088-3p, hsa-miR-6817-3p
